Transcription factor: GATA6 (GATA binding protein 6)
Species: Homo sapiens
Database: TransmiR v3, literature

Activated microRNAs (1):
- hsa-mir-520b: SGC7901, ChIP, Luciferase reporter assay; PMID 30674866

Repressed microRNAs (2):
- hsa-mir-30d: feedback loop; PMID 25950484
- hsa-mir-30e: feedback loop; PMID 25950484
